Gene set: H3K4me3_Fetal Brain (part 3 of 3)
Species: Homo sapiens
Database: Harmonizome dataset Roadmap Epigenomics Histone Modification Site Profiles
Set type: histone modification site profile
Association: gene-histone modification site profile associations by modification of histone near gene in cell or tissue
Measurement: histone DNA-binding by ChIP-seq

Genes, continued:
RARA, RARB, RARG, RARRES1, RARS2, RASA4, RASAL1, RASD2, RASGRF2, RASL10B, RASSF3, RASSF4, RASSF5, RASSF7, RASSF8, RAVER1, RB1CC1, RBBP4, RBBP7, RBBP8, RBCK1, RBFA, RBIS, RBKS, RBM10,
RBM11, RBM12B-AS1, RBM22, RBM27, RBM34, RBM38, RBM42, RBM43, RBM45, RBM47, RBM48, RBM7, RBM8A, RBMS1, RBMX2, RBMXL1, RBP1, RBP4, RBPMS2, RBSN, RCBTB1, RCBTB2, RCC1L, RCE1, RCL1,
RCOR1, RCOR2, RCOR3, RCSD1, RDM1, RECQL, RECQL5, REEP4, REEP5, REEP6, REL, RELA, RELB, RELL1, RELL2, RELN, REM2, RER1, RERG, RET, RETSAT, REV1, REV3L, REXO4, RFC2,
RFC5, RFESD, RFK, RFNG, RFWD3, RFX1, RFX6, RFX7, RFX8, RFXANK, RGL1, RGL2, RGN, RGR, RGS10, RGS22, RGS4, RGS9, RGS9BP, RHBDD1, RHBDF2, RHBDL3, RHBG, RHCG, RHEBL1,
RHNO1, RHOBTB1, RHOG, RHOQ, RHPN1, RHPN2, RIBC2, RIC3, RIC8A, RIC8B, RIGI, RIIAD1, RILPL2, RIMKLA, RIMOC1, RIN1, RIN3, RIOK2, RIPK2, RIPK4, RIPPLY3, RIT1, RIT2, RITA1, RLN1,
RLN2, RMC1, RMI2, RMND1, RMND5A, RMND5B, RMST, RNASEH1, RNASET2, RNF103-CHMP3, RNF126, RNF135, RNF138P1, RNF139, RNF141, RNF144B, RNF152, RNF157, RNF166, RNF167, RNF170, RNF180, RNF181, RNF20, RNF212,
RNF213, RNF214, RNF217-AS1, RNF25, RNF32, RNF32-DT, RNF34, RNF4, RNF43, RNFT1, RNFT2, RNGTT, RNH1, RNLS, RNPEP, RNPS1, RNU11, RNU6ATAC, RO60, ROM1, ROMO1, ROPN1L, RPA1, RPA2, RPAIN,
RPAP1, RPAP3, RPF2, RPGR, RPGRIP1L, RPIA, RPL17, RPL17-C18orf32, RPL23AP53, RPL23AP7, RPL23AP82, RPL26L1, RPL28, RPL30, RPL39L, RPL4, RPL7, RPL7L1, RPLP2, RPN2, RPP25L, RPP38-DT, RPP40, RPS12, RPS21,
RPS27L, RPS28, RPS5, RPS6KA1, RPS6KA2, RPS6KA3, RPS6KA5, RPS6KA6, RPS6KB1, RPS6KL1, RPUSD1, RPUSD2, RPUSD4, RRAGC, RRBP1, RRM2, RRN3, RRN3P2, RRP1, RRP12, RRP15, RRP7A, RRP7BP, RRP8, RRP9,
RSL1D1, RSPH1, RSPH14, RSPH3, RSPH4A, RSPH6A, RSPO1, RSRC1, RSU1, RTCA, RTF1, RTF2, RTKN2, RTL10, RTN2, RTN4IP1, RTN4RL2, RTP1, RTRAF, RTTN, RUBCNL, RUFY1, RUMY2, RUNDC1, RUSF1,
RUVBL2, RWDD3, RWDD4, RXFP3, RYK, RYR3, S100A6, S100PBP, S1PR2, SACK1B, SACK1F, SACK1G, SACK1H, SACM1L, SAFB, SAFB2, SAMD1, SAMD12, SAMD14, SAMD15, SAMD4B, SAMD5, SAMD9, SAMHD1, SAMM50,
SANBR, SAP130, SAP30, SAP30BP, SAR1B, SARS2, SART3, SASH1, SASS6, SAV1, SAXO6, SAYSD1, SBDS, SBDSP1, SBSPON, SCAF11, SCAMP1, SCAMP2, SCAMP4, SCAMP5, SCAP, SCARA3, SCARF2, SCARNA16, SCGB1B2P,
SCGB2B2, SCGB3A1, SCIN, SCLT1, SCLY, SCMH1, SCML2, SCN1B, SCN4B, SCN5A, SCN9A, SCNM1, SCNN1B, SCNN1G, SCO1, SCPEP1, SCTR, SCUBE2, SCUBE3, SCYL1, SCYL2, SCYL3, SDC4, SDE2, SDF2,
SDF2L1, SDF4, SDHA, SDHAF1, SDHAF2, SDHAF4, SDHAP1, SDHAP2, SDHD, SDSL, SEC14L5, SEC16A, SEC22A, SEC22C, SEC23A, SEC23IP, SEC24A, SEC24D, SEC61A2, SEC61B, SEC61G, SEC62, SECTM1, SEH1L, SELENOF,
SELENOI, SELENOM, SELENOO, SELENOP, SELENOS, SELENOT, SEMA4B, SEMA4F, SEMA5A, SEMA5B, SENP2, SENP3, SENP3-EIF4A1, SENP5, SEPHS1, SEPSECS, SEPT5-GP1BB, SEPTIN10, SEPTIN7P2, SEPTIN7P9, SEPTIN9, SERAC1, SERF2, SERGEF, SERHL,
SERHL2, SERP2, SERPINB1, SERPINB9, SERPINE2, SERTAD2, SERTAD3, SET, SETD2, SETD3, SETD6, SETDB2, SF3A2, SF3B5, SF3B6, SFMBT1, SFR1, SFRP5, SFT2D1, SFT2D2, SFXN2, SFXN4, SGCD, SGCE, SGF29,
SGMS1, SGO1, SGO2, SGPP2, SGSH, SH2B1, SH2B3, SH2D5, SH3BGR, SH3BP1, SH3PXD2A, SH3PXD2B, SH3RF2, SH3YL1, SHANK3, SHBG, SHC1, SHC2, SHC4, SHCBP1, SHE, SHFL, SHISA3, SHISA5, SHISA8,
SHISAL2A, SHLD1, SHMT1, SHPK, SHPRH, SHQ1, SHROOM2, SHROOM4, SIDT2, SIL1, SIM2, SIMC1, SIPA1, SIRAL1, SIRT5, SIRT6, SIRT7, SIVA1, SIX2, SIX5, SIX6, SKA1, SKA3, SKAP2, SKIC3,
SKIC8, SKP2, SLC10A3, SLC10A7, SLC12A2, SLC12A4, SLC12A8, SLC12A9, SLC13A5, SLC15A1, SLC16A1, SLC16A10, SLC16A12, SLC16A13, SLC16A6, SLC17A5, SLC18A2, SLC18B1, SLC19A2, SLC19A3, SLC1A5, SLC22A15, SLC22A16, SLC22A3, SLC22A4,
SLC24A3, SLC25A1, SLC25A10, SLC25A11, SLC25A12, SLC25A13, SLC25A14, SLC25A15, SLC25A16, SLC25A18, SLC25A19, SLC25A20, SLC25A21, SLC25A23, SLC25A25, SLC25A27, SLC25A29, SLC25A30, SLC25A32, SLC25A37, SLC25A40, SLC25A43, SLC25A44, SLC25A46, SLC25A48,
SLC25A5-AS1, SLC25A51, SLC25A6, SLC26A11, SLC26A2, SLC26A4, SLC26A6, SLC26A8, SLC27A1, SLC27A2, SLC27A3, SLC27A4, SLC27A6, SLC29A1, SLC29A2, SLC29A3, SLC2A1, SLC2A10, SLC2A12, SLC2A4, SLC2A4RG, SLC2A6, SLC2A8, SLC30A2, SLC30A6,
SLC30A7, SLC30A9, SLC31A1, SLC31A2, SLC33A2, SLC34A2, SLC35A1, SLC35A3, SLC35A4, SLC35B1, SLC35D2, SLC35D3, SLC35D4, SLC35E1, SLC35E2A, SLC35E2B, SLC35F3, SLC35F4, SLC35F6, SLC35G1, SLC35H1, SLC37A2, SLC38A10, SLC38A11, SLC38A12,
SLC38A3, SLC38A6, SLC38A7, SLC38A9, SLC39A1, SLC39A11, SLC39A14, SLC39A3, SLC39A6, SLC39A8, SLC3A2, SLC40A1, SLC41A1, SLC44A3, SLC46A2, SLC46A3, SLC47A1, SLC49A4, SLC4A11, SLC52A2, SLC5A6, SLC5A7, SLC60A1, SLC60A2, SLC66A1,
SLC66A1LP, SLC66A3, SLC67A2, SLC6A2, SLC6A20, SLC6A3, SLC6A4, SLC71A2, SLC7A1, SLC7A10, SLC7A2, SLC7A3, SLC7A4, SLC7A6, SLC7A6OS, SLC8A1, SLC8B1, SLC9A2, SLC9A3, SLC9A7P1, SLC9A8, SLC9B1, SLC9D1, SLCO4A1, SLEAR,
SLFN12, SLFN12L, SLFN13, SLFN5, SLIRP, SLIRP-OT1, SLIT2, SLIT3, SLMAP, SLMO2-ATP5E, SLN, SLX4, SMAD3, SMAD6, SMAGP, SMARCAL1, SMARCE1, SMC1B, SMC2, SMC6, SMG7, SMG7-AS1, SMG9, SMIM10, SMIM14,
SMIM15, SMIM19, SMIM20, SMIM26, SMIM43, SMIM7, SMIM8, SMPD1, SMPD2, SMTN, SMU1, SMYD2, SMYD4, SNAI1, SNAI3, SNCB, SND1, SNED1, SNHG1, SNHG10, SNHG11, SNHG4, SNHG7, SNHG9, SNORA10,
SNORA13, SNORA14B, SNORA16A, SNORA21, SNORA24, SNORA57, SNORA71D, SNORA7A, SNORA9, SNORD101, SNORD12B, SNORD1C, SNORD24, SNORD35B, SNORD38A, SNORD43, SNORD45C, SNORD46, SNORD49B, SNORD50A, SNORD50B, SNORD52, SNORD54, SNORD55, SNORD58A,
SNORD58B, SNORD59A, SNORD61, SNORD68, SNORD75, SNORD76, SNRK, SNRNP200, SNRNP25, SNRNP40, SNRPA, SNRPA1, SNRPD2, SNRPD3, SNRPN, SNTA1, SNTG1, SNU13, SNX14, SNX17, SNX24, SNX29, SNX31, SNX32, SNX5,
SNX8, SNX9, SOCS1, SOCS3, SOCS4, SOD2, SON, SORBS3, SORCS3, SORD, SOWAHA, SOWAHB, SOWAHC, SOWAHD, SOX14, SOX5, SOX8, SOX9, SP110, SP2, SPA17, SPACA9, SPAG17, SPAG5, SPAG5-AS1,
SPAG7, SPARCL1, SPATA18, SPATA20, SPATA24, SPATA32, SPATA33, SPATA4, SPATA7, SPATC1L, SPATS1, SPC25, SPCS1, SPDYA, SPECC1, SPEF2, SPEG, SPEN-AS1, SPESP1, SPG7, SPICE1, SPIDR, SPIN2A, SPIN2B, SPIN3,
SPINDOC, SPINK2, SPINT1, SPIRE2, SPMIP4, SPMIP5, SPNS1, SPOUT1, SPPL2B, SPR, SPRING1, SPRNP1, SPRY4, SPRYD3, SPRYD7, SPSB1, SPSB3, SPSB4, SPTLC2, SPTSSA, SPTSSB, SQOR, SQSTM1, SRBD1, SRCAP,
SRD5A1, SREK1IP1, SRFBP1, SRM, SRP54, SRP72, SRPRA, SRR, SRRM1, SRRM3, SRSF11, SRSF12, SRSF9, SRXN1, SSBP4, SSH1, SSH3, SSNA1, SSR2, SSR3, SSTR4, ST14, ST20-MTHFS, ST3GAL3, ST3GAL4,
ST6GALNAC2, ST6GALNAC4, ST7-AS1, ST7-OT4, ST7L, ST8SIA5, STAC, STAC2, STAG3L1, STAG3L2, STAG3L3, STAG3L4, STAR, STARD10, STARD7, STARD8, STARD9, STAT2, STAT3, STAT5B, STAT6, STEAP1, STEAP1B, STEAP2, STEAP3,
STEAP4, STIL, STIM1, STIM2, STIMATE, STIMATE-MUSTN1, STK10, STK11IP, STK16, STK25, STK26, STK32A, STK32B, STK32C, STK33, STK36, STK40, STN1, STOM, STOX1, STPG2, STRA13, STRADA, STRADB, STRIP2,
STRN, STRN3, STT3A, STX11, STX18, STX1B, STX4, STX8, STXBP3, STXBP4, STXBP6, STYK1, STYXL1, SUCLA2, SUCLG1, SUCLG2, SUGP2, SUGT1, SUGT1P1, SUMO3, SUOX, SUPT3H, SUPT4H1, SUPT6H, SUPV3L1,
SURF1, SURF2, SUSD1, SUSD3, SUSD4, SUV39H1, SUV39H2, SV2B, SV2C, SVEP1, SVIL, SWAP70, SWI5, SWSAP1, SWT1, SYBU, SYCE2, SYCP1, SYCP2L, SYDE2, SYF2, SYK, SYNDIG1L, SYNJ1, SYNJ2,
SYNPO2, SYNPR, SYPL2, SYT11, SYT12, SYT14, SYT15, SYT17, SYT2, SYT9, SYTL2, SYTL4, SYVN1, SZT2, TAB1, TAB2, TAB3, TACC3, TACO1, TACR3, TADA2A, TADA2B, TADA3, TAF12, TAF13,
TAF1A, TAF1B, TAF2, TAF3, TAF5L, TAF9, TAF9B, TAFA4, TAFAZZIN, TALDO1, TAMALIN, TANC1, TARS1, TARS2, TARS3, TASP1, TATDN1, TATDN3, TBC1D1, TBC1D13, TBC1D16, TBC1D2, TBC1D22A, TBC1D23, TBC1D24,
TBC1D32, TBC1D7, TBC1D8, TBC1D8B, TBC1D9, TBC1D9B, TBCB, TBCC, TBCCD1, TBCD, TBCE, TBCEL, TBCK, TBL1X, TBL3, TBX18, TBX20, TBX21, TBXA2R, TCAIM, TCEA3, TCEAL6, TCEANC, TCERG1L, TCF12,
TCF15, TCF24, TCF25, TCF7, TCFL5, TCN2, TCP1, TCP11, TCP11L2, TCTN1, TDG, TDP1, TDRD10, TDRKH, TEAD2, TEAD3, TEAD4, TEC, TECPR1, TECPR2, TECR, TEDC2, TEF, TEFM, TEKT1,
TEKT3, TEKT4P2, TEKTL1, TELO2, TEN1, TEN1-CDK3, TENT5A, TENT5B, TENT5C, TEP1, TEPSIN, TERF1, TERT, TESC, TESK1, TESMIN, TEX10, TEX22, TEX261, TEX264, TEX30, TF, TFAM, TFAP2E, TFB1M,
TFB2M, TFCP2L1, TFPI2, TFPT, TGFB1I1, TGFBI, TGFBR2, TGFBRAP1, TGIF1, TGIF2, TGIF2-RAB5IF, TGM2, THADA, THAP12, THAP2, THAP4, THAP5, THAP7, THAP7-AS1, THAP8, THBD, THBS4, THEM4, THEM6, THEMIS2,
THG1L, THNSL1, THNSL2, THOC1, THOC3, THOC5, THOC6, THOC7, THSD1P1, THUMPD3, THYN1, TIAM1, TICAM1, TICAM2, TIGAR, TIGD1, TIGD3, TIGD4, TIGD5, TIGD6, TIGD7, TIMCC, TIMELESS, TIMM10, TIMM10B,
TIMM17A, TIMM22, TIMM23, TIMM29, TIMM44, TIMM8B, TIMM9, TIMMDC1, TIMP4, TIPIN, TIPRL, TIRAP, TJAP1, TJP2, TK1, TKFC, TLCD1, TLCD2, TLCD3A, TLE6, TLK2, TLR1, TLR2, TLR3, TLR5,
TLX1, TLX1NB, TM2D2, TM6SF1, TM6SF2, TM9SF1, TMA16, TMA7, TMBIM1, TMBIM4, TMC5, TMC7, TMCO4, TMED1, TMED2, TMED3, TMED8, TMED9, TMEFF2, TMEM106A, TMEM106B, TMEM116, TMEM117, TMEM120A, TMEM120B,
TMEM125, TMEM126A, TMEM126B, TMEM127, TMEM128, TMEM129, TMEM132E, TMEM138, TMEM141, TMEM143, TMEM144, TMEM147, TMEM14C, TMEM150A, TMEM154, TMEM160, TMEM167A, TMEM170A, TMEM171, TMEM176A, TMEM177, TMEM179B, TMEM18, TMEM183A, TMEM183BP,
TMEM185B, TMEM192, TMEM196, TMEM198, TMEM198B, TMEM203, TMEM208, TMEM209, TMEM214, TMEM215, TMEM219, TMEM220, TMEM221, TMEM229B, TMEM232, TMEM234, TMEM240, TMEM243, TMEM244, TMEM25, TMEM250, TMEM255B, TMEM258, TMEM266, TMEM267,
TMEM268, TMEM35B, TMEM37, TMEM38B, TMEM41A, TMEM42, TMEM45A, TMEM45B, TMEM50B, TMEM52, TMEM53, TMEM54, TMEM59L, TMEM61, TMEM63A, TMEM67, TMEM68, TMEM72-AS1, TMEM79, TMEM87A, TMEM87B, TMEM9B, TMOD2, TMPPE, TMPRSS2,
TMSB4X, TMTC3, TMTC4, TMUB2, TNFAIP1, TNFAIP3, TNFAIP8, TNFRSF10C, TNFRSF11B, TNFRSF13C, TNFRSF1B, TNFSF10, TNFSF12, TNFSF12-TNFSF13, TNFSF9, TNK1, TNK2, TNRC6B, TNS3, TOB2P1, TOM1L1, TOMM22, TOMM40, TOMM7, TOMM70,
TONSL, TOP1MT, TOP3B, TOPBP1, TOR3A, TOX4, TP53, TP53BP1, TP53INP1, TP53TG1, TP73, TPCN1, TPD52, TPD52L2, TPGS1, TPGS2, TPH2, TPK1, TPM2, TPMT, TPPP3, TPR, TPRKB, TPST1, TPST2,
TPT1, TPTE2P1, TPTEP1, TRABD, TRABD2A, TRAF1, TRAF2, TRAF3IP2-AS1, TRAIP, TRAK2, TRAM2, TRANK1, TRAPPC10, TRAPPC11, TRAPPC13, TRAPPC2, TRAPPC2L, TRAPPC3, TRAPPC4, TRAPPC8, TRERF1, TRHDE, TRIAP1, TRIM14, TRIM17,
TRIM21, TRIM23, TRIM25, TRIM37, TRIM41, TRIM45, TRIM5, TRIM56, TRIM59, TRIM6-TRIM34, TRIM61, TRIM68, TRIM71, TRIP12, TRIP6, TRMO, TRMT10A, TRMT10B, TRMT11, TRMT13, TRMT1L, TRMT2B, TRMT5, TRMT6, TRMT61A,
TRNT1, TROAP, TRPA1, TRPC4, TRPC7, TRUB2, TSACC, TSC1, TSC2, TSEN15, TSEN2, TSEN34, TSG101, TSGA10, TSHR, TSHZ1, TSHZ2, TSLIG3A, TSLIG3C, TSNARE1, TSNAX, TSNAX-DISC1, TSPAN15, TSPAN19, TSPAN2,
TSPAN33, TSPAN4, TSPAN6, TSPAN9, TSPYL3, TSR1, TSR3, TSSK3, TSSK6, TST, TSTD2, TTBK1, TTC12, TTC13, TTC16, TTC21A, TTC22, TTC23L, TTC27, TTC28, TTC28-AS1, TTC29, TTC3, TTC34, TTC38,
TTC39B, TTC4, TTC7A, TTC8, TTC9B, TTF2, TTI2, TTK, TTLL1, TTLL12, TTLL13, TTLL3, TTLL5, TTLL6, TTLL9, TTPA, TTPAL, TUBA1B, TUBA1C, TUBA4A, TUBA8, TUBB2A, TUBB4A, TUBB4B, TUBB6,
TUBBP5, TUBE1, TUBGCP3, TUBGCP5, TUFM, TUFT1, TUT4, TVP23B, TVP23C, TVP23C-CDRT4, TWF1, TWIST1, TWIST2, TWNK, TXLNB, TXLNG, TXN2, TXNDC16, TXNDC17, TXNDC9, TXNL4B, TXNRD1, TXNRD2, TXNRD3, TYK2,
TYMSOS, TYW2, TYW3, TYW5, U2SURP, UACA, UAP1, UBA1, UBA6, UBAC2-AS1, UBALD1, UBAP2, UBAP2L, UBE2A, UBE2C, UBE2D3, UBE2D4, UBE2E2, UBE2G2, UBE2Q2P2, UBE2V1, UBE2V2, UBFD1, UBL5, UBL7,
UBN1, UBR1, UBR4, UBR7, UBTD1, UBXN1, UBXN10, UBXN2A, UBXN8, UCHL3, UCHL5, UCKL1, UCP1, UCP2, UEVLD, UFC1, UFD1, UFM1, UFSP1, UFSP2, UGGT1, UGGT2, UGT3A2, ULBP1, ULBP2,
ULBP3, UNC45A, UNC79, UNC93B1, UPF3B, UPK3A, UQCC1, UQCC3, UQCR10, UQCR11, UQCRC1, UQCRC2, URB1, URB1-DT, URGCP, UROS, USE1, USF2, USF3, USO1, USP18, USP2, USP20, USP3, USP34,
USP35, USP36, USP39, USP4, USP42, USP43, USP46, USP5, USP51, USP53, USP8, UST, UTF1, UTP14A, UTP15, UTP20, UTP3, UTP4, UTS2B, UVSSA, UXT, VAC14, VAMP1, VAMP5, VAMP7,
VASN, VAT1, VAV2, VAV3, VCF1, VCF2, VDR, VEGFB, VEGFC, VGLL2, VGLL3, VIPR2, VIRMA, VMA12, VMA21, VMA22, VMAC, VMP1, VPS13B, VPS16, VPS25, VPS26A, VPS26C, VPS33A, VPS35,
VPS35L, VPS37A, VPS37C, VPS39, VPS41, VPS45, VPS4A, VPS4B, VPS50, VPS53, VPS54, VRK3, VSIG10, VSIR, VSNL1, VSTM4, VSTM5, VTI1A, VTI1B, VTRNA1-1, VTRNA2-1, VWA1, VWA2, VWA3B, VWA5B2,
VWA8, WAPL, WARS1, WARS2, WASF2, WASH5P, WASHC2A, WASHC2C, WASHC3, WASHC5, WBP1, WBP11, WBP1L, WBP2, WBP2NL, WBP4, WDFY3, WDHD1, WDR12, WDR20, WDR25, WDR3, WDR31, WDR38, WDR4,
WDR45, WDR45B, WDR49, WDR5B, WDR62, WDR7, WDR72, WDR74, WDR75, WDR77, WDR81, WDR89, WDR90, WDR91, WDR93, WFS1, WHAMMP2, WHAMMP3, WIF1, WIPF1, WIPF2, WIPI1, WNT10A, WNT3, WNT4,
WNT9A, WNT9B, WRAP73, WSB2, WSCD1, WSCD2, WT1, WTIP, WWC2, WWC2-AS2, WWC3, WWOX, WWP2, XAB2, XBP1, XK, XKRX, XPC, XPNPEP1, XPO4, XRCC1, XRCC2, XRCC3, XRCC4, XRCC6,
XRN2, XTBD1, XYLT2, YAE1, YBX2, YBX3, YBX3P1, YES1, YIF1B, YIPF1, YIPF2, YIPF4, YIPF6, YJEFN3, YJU2, YJU2B, YME1L1, YPEL3, YRDC, YTHDF1, ZAR1, ZBBX, ZBED11, ZBED6, ZBTB1,
ZBTB2, ZBTB20, ZBTB21, ZBTB24, ZBTB26, ZBTB39, ZBTB40, ZBTB43, ZBTB45, ZBTB47, ZBTB49, ZBTB6, ZBTB8B, ZC2HC1C, ZC3H12A, ZC3H15, ZC3H3, ZC3H7A, ZC3HC1, ZC4H2, ZCCHC10, ZCCHC17, ZCCHC7, ZDHHC1, ZDHHC12,
ZDHHC14, ZDHHC16, ZDHHC23, ZDHHC3, ZDHHC4, ZDHHC6, ZDHHC7, ZDHHC8, ZDHHC8BP, ZFAND2A, ZFAND2B, ZFAND4, ZFAND6, ZFAT, ZFC3H1, ZFHX2, ZFP2, ZFP28, ZFP41, ZFP62, ZFPL1, ZFYVE19, ZFYVE21, ZFYVE9, ZGRF1,
ZHX1-C8orf76, ZIC3, ZIK1, ZIM2, ZKSCAN2, ZMAT4, ZMAT5, ZMPSTE24, ZMYM1, ZMYM4, ZMYM5, ZMYND10, ZMYND12, ZMYND19, ZNF10, ZNF112, ZNF114, ZNF132, ZNF133, ZNF140, ZNF141, ZNF142, ZNF143, ZNF146, ZNF155,
ZNF165, ZNF169, ZNF17, ZNF177, ZNF18, ZNF181, ZNF189, ZNF197, ZNF2, ZNF202, ZNF204P, ZNF213, ZNF214, ZNF215, ZNF22-AS1, ZNF221, ZNF222, ZNF223, ZNF224, ZNF229, ZNF23, ZNF230, ZNF232, ZNF234, ZNF235,
ZNF24, ZNF252P, ZNF252P-AS1, ZNF254, ZNF257, ZNF260, ZNF266, ZNF267, ZNF273, ZNF274, ZNF275, ZNF28, ZNF284, ZNF285, ZNF300P1, ZNF32, ZNF321P, ZNF324B, ZNF331, ZNF333, ZNF334, ZNF337, ZNF341, ZNF343, ZNF345,
ZNF35, ZNF354C, ZNF367, ZNF382, ZNF385A, ZNF385B, ZNF391, ZNF396, ZNF398, ZNF408, ZNF410, ZNF414, ZNF420, ZNF425, ZNF428, ZNF43, ZNF432, ZNF433, ZNF436-AS1, ZNF438, ZNF440, ZNF444, ZNF446, ZNF45, ZNF451,
ZNF454, ZNF461, ZNF467, ZNF468, ZNF470, ZNF471, ZNF473, ZNF473CR, ZNF480, ZNF483, ZNF485, ZNF488, ZNF490, ZNF491, ZNF492, ZNF496, ZNF500, ZNF501, ZNF503, ZNF506, ZNF510, ZNF511, ZNF513, ZNF524, ZNF525,
ZNF527, ZNF528, ZNF529, ZNF530, ZNF540, ZNF544, ZNF546, ZNF549, ZNF557, ZNF559, ZNF559-ZNF177, ZNF561, ZNF563, ZNF565, ZNF566, ZNF568, ZNF57, ZNF571, ZNF572, ZNF573, ZNF577, ZNF578, ZNF584, ZNF585A, ZNF585B,
ZNF594, ZNF596, ZNF600, ZNF605, ZNF613, ZNF614, ZNF618, ZNF619, ZNF621, ZNF622, ZNF623, ZNF629, ZNF630, ZNF639, ZNF641, ZNF649, ZNF653, ZNF658, ZNF667, ZNF672, ZNF674, ZNF677, ZNF684, ZNF688, ZNF691,
ZNF695, ZNF696, ZNF697, ZNF7, ZNF70, ZNF700, ZNF701, ZNF702P, ZNF706, ZNF710, ZNF717, ZNF721, ZNF726, ZNF747, ZNF749, ZNF75A, ZNF75D, ZNF76, ZNF763, ZNF764, ZNF77, ZNF774, ZNF777, ZNF778, ZNF783,
ZNF784, ZNF785, ZNF786, ZNF787, ZNF788P, ZNF79, ZNF790, ZNF791, ZNF793, ZNF8, ZNF800, ZNF804B, ZNF808, ZNF81, ZNF815P, ZNF816, ZNF816-ZNF321P, ZNF829, ZNF833P, ZNF835, ZNF837, ZNF839, ZNF843, ZNF845, ZNF846,
ZNF853, ZNF862, ZNF875, ZNF879, ZNF880, ZNF890P, ZNF93, ZNF98, ZNF99, ZNG1A, ZNG1B, ZNG1C, ZNG1E, ZNHIT1, ZP3, ZPBP, ZPBP2, ZPR1, ZRANB3, ZRSR2, ZSCAN1, ZSCAN18, ZSCAN20, ZSCAN21, ZSCAN22,
ZSWIM1, ZSWIM2, ZSWIM7, ZWINT, ZYG11A, ZYX, ZZEF1, ZZZ3
